PDE5A (Homo sapiens): relations recorded in curated interaction databases

PDE5A interacts with AIPL1 (IntAct/BioGRID) [PMID 27173435, 33961781]; BLM (IntAct/BioGRID) [PMID 27173435]; CASP3 (HPRD) [PMID 11602184]; CEP43 (IntAct/BioGRID) [PMID 27173435]; DDX39A (BioGRID) [PMID 32393512]; FKBP15 (IntAct/BioGRID) [PMID 27173435]; H2BC9 (IntAct/BioGRID) [PMID 30021884]; ITPR1 (IntAct/DIP) [PMID 18757735]; MIOS (IntAct/BioGRID) [PMID 27173435]; MSH5 (BioGRID) [PMID 33961781]; PATZ1 (IntAct/BioGRID) [PMID 27173435]; PPP1CA (IntAct) [PMID 25593058]; PRKG1 (IntAct/DIP/HPRD) [PMID 2168396, 18757735]; RHOBTB1 (BioGRID) [PMID 30896450]; SPG21 (IntAct/BioGRID) [PMID 32296183]; SUPT5H (IntAct/BioGRID) [PMID 27173435]; WDR24 (IntAct/BioGRID) [PMID 27173435].